Organism: Homo sapiens
Source: Enrichr library Rummagene kinases
Set type: gene sets mined from supplementary tables of open-access papers
Resource: https://rummagene.com/

Genes (84):
- ABCE1 (ATP binding cassette subfamily E member 1)
- AGO2 (argonaute RISC catalytic component 2)
- ARC (activity regulated cytoskeleton associated protein)
- ARL8A (ARF like GTPase 8A)
- AVL9 (AVL9 cell migration associated)
- BCL10 (BCL10 immune signaling adaptor)
- BLZF1 (basic leucine zipper nuclear factor 1)
- CCNL1 (cyclin L1)
- CELF1 (CUGBP Elav-like family member 1)
- CLK3 (CDC like kinase 3)
- COG3 (component of oligomeric golgi complex 3)
- CRAMP1 (cramped chromatin regulator 1)
- CYLD (CYLD lysine 63 deubiquitinase)
- DDAH1 (dimethylarginine dimethylaminohydrolase 1)
- DDI2 (DDI proteasomal shuttling factor 2)
- DDIAS (DNA damage induced apoptosis suppressor)
- DSC2 (desmocollin 2)
- DUSP10 (dual specificity phosphatase 10)
- EFNB2 (ephrin B2)
- ELF1 (E74 like ETS transcription factor 1)
- ELOVL7 (ELOVL fatty acid elongase 7)
- EXOC3L2 (exocyst complex component 3 like 2)
- FRG2 (FSHD region gene 2)
- FRG2B (FSHD region gene 2 family member B)
- FRG2C (FSHD region gene 2 family member C)
- FXR2 (FMR1 autosomal homolog 2)
- GATA3 (GATA binding protein 3)
- GNAQ (G protein subunit alpha q)
- GRM4 (glutamate metabotropic receptor 4)
- H2AC4 (H2A clustered histone 4)
- H2AC8 (H2A clustered histone 8)
- HBEGF (heparin binding EGF like growth factor)
- HERC4 (HECT and RLD domain containing E3 ubiquitin protein ligase 4)
- HTR1A (5-hydroxytryptamine receptor 1A)
- HYCC2 (hyccin PI4KA lipid kinase complex subunit 2)
- ICAM1 (intercellular adhesion molecule 1)
- IL1A (interleukin 1 alpha)
- IL6R (interleukin 6 receptor)
- IP6K2 (inositol hexakisphosphate kinase 2)
- IPPK (inositol-pentakisphosphate 2-kinase)
- ITFG2 (integrin alpha FG-GAP repeat containing 2)
- KDM5D (lysine demethylase 5D)
- KLHL18 (kelch like family member 18)
- LATS1 (large tumor suppressor kinase 1)
- LCOR (ligand dependent nuclear receptor corepressor)
- LIN54 (lin-54 DREAM MuvB core complex component)
- LRRC57 (leucine rich repeat containing 57)
- MATCAP2 (microtubule associated tyrosine carboxypeptidase 2)
- MIER3 (MIER family member 3)
- MSL2 (MSL complex subunit 2)
- MTO1 (mitochondrial tRNA translation optimization 1)
- NFKB1 (nuclear factor kappa B subunit 1)
- NLGN3 (neuroligin 3)
- NPC1L1 (NPC1 like intracellular cholesterol transporter 1)
- PAK1IP1 (PAK1 interacting protein 1)
- PDE12 (phosphodiesterase 12)
- PHLPP2 (PH domain and leucine rich repeat protein phosphatase 2)
- PICALM (phosphatidylinositol binding clathrin assembly protein)
- PITHD1 (PITH domain containing 1)
- PPM1D (protein phosphatase, Mg2+/Mn2+ dependent 1D)
- PPP1R27 (protein phosphatase 1 regulatory subunit 27)
- PXN (paxillin)
- RAB3GAP1 (RAB3 GTPase activating protein catalytic subunit 1)
- RAB5A (RAB5A, member RAS oncogene family)
- RBBP6 (RB binding protein 6, ubiquitin ligase)
- RIC1 (RIC1 partner of RAB6A GEF complex)
- RNF139 (ring finger protein 139)
- RNF24 (ring finger protein 24)
- SCRN1 (secernin 1)
- SLC25A25 (solute carrier family 25 member 25)
- SOCS2 (suppressor of cytokine signaling 2)
- SPTY2D1 (SPT2 chromatin protein domain containing 1)
- TAF5 (TATA-box binding protein associated factor 5)
- TBC1D10A (TBC1 domain family member 10A)
- TNNC2 (troponin C2, fast skeletal type)
- TSC22D2 (TSC22 domain family member 2)
- TUFT1 (tuftelin 1)
- WBP11 (WW domain binding protein 11)
- YRDC (yrdC N6-threonylcarbamoyltransferase domain containing)
- ZBTB10 (zinc finger and BTB domain containing 10)
- ZBTB6 (zinc finger and BTB domain containing 6)
- ZFX (zinc finger protein X-linked)
- ZSCAN25 (zinc finger and SCAN domain containing 25)
- ZSWIM4 (zinc finger SWIM-type containing 4)

Gene list: PMC3712200-584604.f1.pdf-24-EGFR EGFR
Study: PMC3712200
